# PLT1 binding targets

Organism: Arabidopsis thaliana
Source: Plant Cistrome DAP-seq (O'Malley et al. 2016)
Assay: DAP-seq on native, methylated leaf genomic DNA
Peaks: 228
Target rule: peak summit from 1,000 bp upstream to 200 bp downstream of the gene start

Genes with a peak near their start (69):
AT1G06100, AT3G30705, SLK3, AT5G04310, AO, AT1G78940, ATU2AF65A, TUB3, AT2G29820, AT2G45870, AT2G14692, AT3G42870, AT1G43624, MIR396a, AT1G65080, AT1G73130, AT3G06270, AT1G73120, CRK33, AT2G01010, RPA1A, DOF2.4, AT1G36950, MAP65-5, AT3G30456,
FAP3, AT3G51090, AT3G44180, AT2G47780, AT3G61827, SDH2-2, AT3G42060, ARF18, AT1G35617, AT2G45860, AT4G08868, ACO3, AT1G53530, AT2G01021, AT1G50740, AT2G38710, AT2G07687, MAM1, AT3G22430, AT1G67670, AT2G15730, AT4G14905, GSTT2, AT3G43280, AT3G43833,
AT1G33290, AT4G17720, FUT10, AT3G61826, PEX11E, AT5G35940, AT3G29830, AT2G10931, AT5G40645, AT1G35461, AT2G01023, AT2G10340, AT2G01020, AT2G05914, RID3, AT3G61080, AT3G43574, AT5G45030, AT1G68430

Family: AP2EREBP
Product: Integrase-type DNA-binding superfamily protein
GEO sample: GSM1925120
